Organism: Caenorhabditis elegans
Source: Alliance of Genome Resources disease annotations
Evidence codes: IEA electronic annotation

Associated genes (7):
- K03B8.6 (uncharacterized protein): implicated via orthology, IEA based on MMP9 (Hsa)
- tra-1 (Sex-determining transformer protein 1): implicated via orthology, IEA based on GLI3 (Hsa)
- vab-15 (Homeobox protein vab-15): implicated via orthology, IEA based on MSX1 (Hsa)
- Y47G6A.9 (DNA-directed RNA polymerase III subunit): implicated via orthology, IEA based on POLR3GL (Hsa)
- zmp-5 (Peptidase metallopeptidase domain-containing protein): implicated via orthology, IEA based on MMP13 (Hsa)
- zmp-6 (Peptidase metallopeptidase domain-containing protein): implicated via orthology, IEA based on MMP13 (Hsa)
- ztf-14 (C2H2-type domain-containing protein): implicated via orthology, IEA based on GLI3 (Hsa)

Further genes annotated to more specific terms (10):
- wrt-7 (Warthog protein 1)
- pop-1 (Protein pop-1)
- wrt-4 (Warthog protein 4 N-product)
- unc-30 (Homeobox domain-containing protein;Homeobox protein unc-30)
- wrt-1 (Warthog protein 1 N-product)
- wrt-6 (Warthog protein 6 N-product)
- rpc-1 (DNA-directed RNA polymerase subunit)
- cpi-2 (Cystatin cpi-2)
- K08B4.7 (Cystatin)
- wrt-8 (Warthog protein 8 N-product)

Disease: anodontia
A tooth disease that is characterized by complete absence of permanent teeth.
Identifier: DOID:13714
Synonyms: complete absence of teeth; developmental absence of tooth; selective tooth agenesis with or without orofacial cleft; total anodontia of permanent and deciduous teeth
Parent terms: is a tooth agenesis
Child terms with annotated genes: hypomyelinating leukodystrophy 7 (1); Axenfeld-Rieger syndrome type 1 (1); solitary median maxillary central incisor (5); hypohidrotic ectodermal dysplasia (3); tooth and nail syndrome (1)
